estrogen responsive protein efp controls cell cycle and breast tumors growth
Homo sapiens, Harmonizome dataset Biocarta Pathways

Set type: pathway
Association: protein-pathway associations from curated pathways
Measurement: association by literature curation

Genes (15):
- CDK3 (cyclin dependent kinase 3)
- TRIM25 (tripartite motif containing 25)
- CDK7 (cyclin dependent kinase 7)
- CDK5 (cyclin dependent kinase 5)
- CDK2 (cyclin dependent kinase 2)
- CCNB2 (cyclin B2)
- SFN (stratifin)
- CCNB1 (cyclin B1)
- CDK4 (cyclin dependent kinase 4)
- ESR1 (estrogen receptor 1)
- CDK6 (cyclin dependent kinase 6)
- SMURF1 (SMAD specific E3 ubiquitin protein ligase 1)
- TP53 (tumor protein p53)
- CDK8 (cyclin dependent kinase 8)
- CDK1 (cyclin dependent kinase 1)
